ZNF148 (zinc finger protein 148)
Homo sapiens, ChEA3 tissue library, cervix

Content: genes co-expressed with the factor in samples of this tissue

Co-expressed genes (300):
LTN1, TBL1XR1, CHUK, SP3, ARHGAP5, ZNF644, MAP4K3, ARL5A, CEP290, CAND1, CRYBG3, MIS18BP1, ZBTB41, ZMYM1, MFN1, ZMYM2, ZZZ3, TPP2, USP25, ATL2, CIP2A, CEP97, PRPF40A, PHIP, SNX13,
U2SURP, SMAD5, PDZD8, KIF20B, UHMK1, MIB1, EFCAB7, DNM1L, CLOCK, PHF3, HLTF, TMEM65, TEX10, FEM1B, CDK17, ZC3H11A, XPO4, TMTC3, PANK3, CFAP97, CACUL1, PPFIBP1, FAR1, CMTR2, RASA2,
TRUB1, SMARCAD1, DNA2, RO60, PIK3CA, OTUD6B, RHOT1, LRRC58, ZNF443, EEF1AKMT2, PPP1R12A, SKIC3, UHRF2, SSX2IP, CEP57, RASA1, SNX4, SERTAD4, TOPORS, NUP58, FBXO28, RAD54B, SOCS4, ATP13A3, ECT2,
SMIM13, WAPL, DCAF17, MAP3K2, PKN2, ACAP2, OPA1, PRKD3, PPM1A, RAD51AP1, AGTPBP1, SLC30A6, METTL4, SENP6, RPS6KC1, RTTN, TAS2R64P, OXR1, ZNF189, WDR36, MYBL1, FANCM, HAUS6, CARNMT1, GNPDA2,
SMCHD1, SMC5, ITGB3BP, IBTK, RP11-384B12.3, TRIM33, MAN1A2, WASHC4, ZYG11B, YES1, BRWD1, IPO11, RANBP2, SBNO1, ERBIN, NAA35, MKLN1, KTN1, LRRC40, UBE3A, MFSD8, BBX, LPGAT1, USP45, FHIP2A,
WDR43, PTAR1, GCFC2, CAMSAP2, APC, RNF217, RYK, NCK1, ZFYVE9, RP11-673D15.8, PTPDC1, SMC6, HYCC1, NUDCD1, ZNF680, TRAPPC6B, TAS2R43, HELZ, BDP1, UBA5, RBAK, BIVM-ERCC5, SLC35F5, DEPDC1, NOC3L,
SS18, SLC25A46, PTPN4, BNIP2, ZNF678, NUP43, VGLL3, NCKAP1, TRAPPC11, KIF5B, FRYL, HCFC2, VPS54, THAP12, IFT80, CEP350, RP3-405J10.5, VEZT, USP28, NRIP1, AP1AR, PDS5A, BRD10, ETAA1, GUF1,
ZNF146, EPB41L4B, NTAN1P2, SPAST, TOPBP1, BRCA2, DCUN1D1, NAE1, SUV39H2, ZNF639, RAB3GAP2, ABCB10, LMBR1, VIRMA, PRRG1, SUPT20H, ZFAND1, GLMN, ELL2P1, KIF3A, TTK, RP11-477E3.2, SPRED1, KNL1, ARHGAP12,
LIN54, FOXN2, ZBTB33, TOR1AIP2, MAGI3, PDIK1L, BCLAF1, SAMD8, FAM135A, JRKL, KLHL11, MSANTD4, CEP70, RMP64, CBR4, PEX13, COPB1, EPS15, KLHL9, WDR41, REST, RRAS2, LRRC1, SCYL2, EFR3A,
MTF2, CFHR3, CSNK1G3, PRPF39, ZNF180, WDR47, USP1, URI1, LCORL, CEBPZ, CDC37L1, MPP7, RP11-1070B7.3, RP11-737O24.3, FRS2, DMXL1, RICTOR, CDK1, RB1CC1, DOP1A, STRN3, TMX2P1, SNX14, USP34, STRN,
GPBP1L1, NAPB, FAM199X, CENPK, REV1, PUS7L, MATR3, ABCC4, NAA30, TENT2, CTNNAL1, RALGPS2, VPS50, TAF2, ZNF33BP1, IMPACT, MIER3, SINHCAF, BLOC1S5-TXNDC5, MTX3, CEP120, NUP50, FPGT, CCSAP, METTL21AP1,
ABHD17B, KIF18A, ZNF451, ASAP2, GNB4, CEP78, PRIMPOL, RP11-474D14.2, USP33, OSGIN2, ENTPD7, TASOR, ASCC3, VCPIP1, NCBP1, CHEK1, MYSM1, ANKRD20A8P, BBS10, LATS1, RLIM, AMD1, PATJ, RALGAPB, BRIP1
